# Myosin heavy chains, class I (MYO1)

Organism: Homo sapiens
Source: HGNC gene groups

Myosin-I isoforms are the single-headed, membrane-associated members of the myosin superfamily found in most eukaryotic cells. They play essential roles in membrane dynamics, cytoskeletal structure, mechanical signal-transduction and endosome processing. References: PMID:15037306.

Members (8):
MYO1D, MYO1G, MYO1C, MYO1H, MYO1F, MYO1A, MYO1B, MYO1E

Identifier: HGNC group 1097
Parent terms: subgroup of Myosin heavy chains
